# Brush cell (Tuft cell), Trachea

Organism: Mus musculus
Source: CellMarker 2.0
Tissue: Trachea
Condition: normal

Marker genes (65):
- Ltc4s (leukotriene C4 synthase): single-cell sequencing (PMID 30069044)
- Alox5ap (arachidonate 5-lipoxygenase activating protein): experiment (PMID 33216742); single-cell sequencing (PMID 30069044)
- Ivns1abp (influenza virus NS1A binding protein): single-cell sequencing (PMID 30069044)
- Gng13 (guanine nucleotide binding protein (G protein), gamma 13): experiment (PMID 33216742); single-cell sequencing (PMID 30069044)
- Rgs13 (regulator of G-protein signaling 13): single-cell sequencing (PMID 30069044)
- Plac8 (placenta-specific 8): single-cell sequencing (PMID 30069044)
- Inpp5d (inositol polyphosphate-5-phosphatase D): single-cell sequencing (PMID 30069044)
- Plk2 (polo like kinase 2): single-cell sequencing (PMID 30069044)
- Rgs2 (regulator of G-protein signaling 2): single-cell sequencing (PMID 30069044)
- Pde2a (phosphodiesterase 2A, cGMP-stimulated): single-cell sequencing (PMID 30069044)
- Mcub (mitochondrial calcium uniporter dominant negative beta subunit): reported as Ccdc109b; single-cell sequencing (PMID 30069044)
- Gnat3 (G protein subunit alpha transducin 3): single-cell sequencing (PMID 30069044)
- Reep5 (receptor accessory protein 5): single-cell sequencing (PMID 30069044)
- Pou2af2 (POU domain, class 2, associating factor 2): single-cell sequencing (PMID 30069044)
- Il25 (interleukin 25): experiment (PMID 33216742)
- Krt18 (keratin 18): single-cell sequencing (PMID 30069044)
- Etv1 (ets variant 1): single-cell sequencing (PMID 30069044)
- Dclk1 (doublecortin-like kinase 1): single-cell sequencing (PMID 30069044)
- Sh3bgrl (SH3-binding domain glutamic acid-rich protein like): single-cell sequencing (PMID 30069044)
- Kctd12 (potassium channel tetramerisation domain containing 12): single-cell sequencing (PMID 30069044)
- Gnb3 (guanine nucleotide binding protein (G protein), beta 3): single-cell sequencing (PMID 30069044)
- Avil (advillin): single-cell sequencing (PMID 30069044)
- Fyb1 (FYN binding protein 1): single-cell sequencing (PMID 30069044)
- Tmem245 (transmembrane protein 245): single-cell sequencing (PMID 30069044)
- Trpm5 (transient receptor potential cation channel, subfamily M, member 5): single-cell sequencing (PMID 30069044)
- Irag2 (inositol 1,4,5-triphosphate receptor associated 2): reported as Lrmp; single-cell sequencing (PMID 30069044)
- Selenom (selenoprotein M): reported as Selm; single-cell sequencing (PMID 30069044)
- Trpc5 (transient receptor potential cation channel, subfamily C, member 5): experiment (PMID 33216742)
- Prss53 (serine protease 53): single-cell sequencing (PMID 30069044)
- Chn2 (chimerin 2): single-cell sequencing (PMID 30069044)
- Spib (Spi-B transcription factor (Spi-1/PU.1 related)): single-cell sequencing (PMID 30069044)
- Rassf6 (Ras association (RalGDS/AF-6) domain family member 6): single-cell sequencing (PMID 30069044)
- Ccdc28b (coiled coil domain containing 28B): single-cell sequencing (PMID 30069044)
- Hap1 (huntingtin-associated protein 1): single-cell sequencing (PMID 30069044)
- Nkd1 (naked cuticle 1): single-cell sequencing (PMID 30069044)
- Vav1 (vav guanine nucleotide exchange factor 1): single-cell sequencing (PMID 30069044)
- Sox9 (SRY (sex determining region Y)-box 9): experiment (PMID 33216742); single-cell sequencing (PMID 30069044)
- Ptpn6 (protein tyrosine phosphatase, non-receptor type 6): single-cell sequencing (PMID 30069044)
- H2aj (H2J.A histone): reported as H2afj; single-cell sequencing (PMID 30069044)
- Bmx (BMX non-receptor tyrosine kinase): single-cell sequencing (PMID 30069044)
- Espn (espin): single-cell sequencing (PMID 30069044)
- Cd300lf (CD300 molecule like family member F): single-cell sequencing (PMID 30069044)
- Coprs (coordinator of PRMT5, differentiation stimulator): single-cell sequencing (PMID 30069044)
- Pitpnc1 (phosphatidylinositol transfer protein, cytoplasmic 1): single-cell sequencing (PMID 30069044)
- Hck (Hck proto-oncogene, Src family tyrosine kinase): single-cell sequencing (PMID 30069044)
- Pik3cg (phosphatidylinositol-4,5-bisphosphate 3-kinase catalytic subunit gamma): single-cell sequencing (PMID 30069044)
- Anxa4 (annexin A4): single-cell sequencing (PMID 30069044)
- Ethe1 (ethylmalonic encephalopathy 1): single-cell sequencing (PMID 30069044)
- Pou2f3 (POU domain, class 2, transcription factor 3): single-cell sequencing (PMID 30069044)
- Tspan6 (tetraspanin 6): single-cell sequencing (PMID 30069044)
- Six1 (sine oculis-related homeobox 1): experiment (PMID 33216742)
- Bpgm (2,3-bisphosphoglycerate mutase): single-cell sequencing (PMID 30069044)
- Ptpn18 (protein tyrosine phosphatase, non-receptor type 18): single-cell sequencing (PMID 30069044)
- Calm2 (calmodulin 2): single-cell sequencing (PMID 30069044)
- Cd47 (CD47 antigen (Rh-related antigen, integrin-associated signal transducer)): single-cell sequencing (PMID 30069044)
- Pik3r5 (phosphoinositide-3-kinase regulatory subunit 5): single-cell sequencing (PMID 30069044)
- Mctp1 (multiple C2 domains, transmembrane 1): single-cell sequencing (PMID 30069044)
- Atp2a3 (ATPase, Ca++ transporting, ubiquitous): single-cell sequencing (PMID 30069044)
- Sh2d7 (SH2 domain containing 7): single-cell sequencing (PMID 30069044)
- Matk (megakaryocyte-associated tyrosine kinase): single-cell sequencing (PMID 30069044)
- Fxyd6 (FXYD domain-containing ion transport regulator 6): single-cell sequencing (PMID 30069044)
- Alox5 (arachidonate 5-lipoxygenase): single-cell sequencing (PMID 30069044)
- Itgb7 (integrin beta 7): single-cell sequencing (PMID 30069044)
- Ly6g6f (lymphocyte antigen 6 family member G6F): single-cell sequencing (PMID 30069044)
- Zfp428 (zinc finger protein 428): single-cell sequencing (PMID 30069044)

Cell Ontology: CL:0002207
Papers: A revised airway epithelial hierarchy includes CFTR-expressing ionocytes. Nature 2018 (PMID 30069044) | SCRINSHOT enables spatial mapping of cell states in tissue sections with single-cell resolution. PLoS biology 2020 (PMID 33216742)
